Organism: Homo sapiens
Source: miEAA, NPInter mature

microRNAs (6):
- hsa-miR-1245a
- hsa-miR-135a-5p
- hsa-miR-135b-3p
- hsa-miR-3166
- hsa-miR-452-3p
- hsa-miR-544a

microRNA set: BOLA2
